# HNRNPL

Organism: Homo sapiens
Source: miEAA, TransmiR Transcription factors precursor

microRNAs (2):
hsa-mir-12136, hsa-mir-4485
